# NONHSAG000092

Organism: Homo sapiens
Source: miEAA, NPInter precursor

microRNAs (4):
hsa-mir-107 hsa-mir-122 hsa-mir-206 hsa-mir-29c
